Organism: Homo sapiens
Source: miEAA, NPInter mature

microRNAs (7):
- hsa-miR-1224-3p
- hsa-miR-212-5p
- hsa-miR-219a-5p
- hsa-miR-3139
- hsa-miR-326
- hsa-miR-330-3p
- hsa-miR-708-3p

microRNA set: NONHSAG022317
